# Overweight or obesity

Organism: Homo sapiens
Source: DisGeNET, all sources
Class: Disease or Syndrome

Score below 0.1, mostly text-mined (35):
GPT, LEP, ADIPOQ, BDNF, CRP, MTHFR, PON1, PTH, ADRB2, CDKN2A, CECR, ACE, GART, HP, IGF2, IK, IL6, PDX1, MT-ATP6, P2RX1, PCSK1, PDC, POMC, PPARG, RGS2,
TLR4, UCP1, UCP3, LEPQTL1, PDHX, DYRK3, PAICS, PPARGC1A, GLS2, SOST

UMLS: C4237343
